TRIBENOSIDE
Homo sapiens, Probes & Drugs

Targets (5):
- ESR1 (estrogen receptor 1): biochemical pActivity 4.56
- ADRA1A (adrenoceptor alpha 1A): cellular pActivity 4.82
- ADORA3 (adenosine A3 receptor): biochemical pActivity 4.85
- CHRM1 (cholinergic receptor muscarinic 1): cellular pActivity 5.09
- TBXA2R (thromboxane A2 receptor): cellular pActivity 4.92
